Compound: IDEBENONE
Species: Homo sapiens
Database: Probes & Drugs

Targets (20):
- AVPR2 (arginine vasopressin receptor 2): biochemical pActivity 4.96
- CYP2C19 (cytochrome P450 family 2 subfamily C member 19): cellular pActivity 6.1
- CYP2C9 (cytochrome P450 family 2 subfamily C member 9): cellular pActivity 5.3
- CYP2D6 (cytochrome P450 family 2 subfamily D member 6 (gene/pseudogene)): cellular pActivity 5.52
- CYP3A4 (cytochrome P450 family 3 subfamily A member 4): cellular pActivity 5.16
- FBXO3 (F-box protein 3): biochemical pActivity 5.35
- FTL (ferritin light chain): biochemical pActivity 4.5
- HTR2B (5-hydroxytryptamine receptor 2B): biochemical pActivity 5.05
- HTT (huntingtin): biochemical pActivity 4.45
- LMNA (lamin A/C): biochemical pActivity 4.58
- MAOA (monoamine oxidase A): biochemical pActivity 5.07
- MAPK1 (mitogen-activated protein kinase 1): biochemical pActivity 4.4
- MAPT (microtubule associated protein tau): biochemical pActivity 4.62
- PDE3A (phosphodiesterase 3A): biochemical pActivity 5.19
- PGR (progesterone receptor): biochemical pActivity 4.56
- RORC (RAR related orphan receptor C): biochemical pActivity 4.78
- SIRT2 (sirtuin 2): biochemical pActivity 4.81
- SLC29A1 (solute carrier family 29 member 1 (Augustine blood group)): biochemical pActivity 4.66
- TBXA2R (thromboxane A2 receptor): biochemical pActivity 4.5
- TGR: biochemical pActivity 4.4
